DMS53
Homo sapiens, Harmonizome dataset CCLE Cell Line Gene Expression Profiles

Set type: cell line
Association: gene-cell line associations by differential expression of gene across cell lines
Measurement: gene expression by microarray

High expression (542):
PF4V1, PRLHR, ZACN, FERRY3, DYRK4, SCNN1A, ZFYVE27, NDUFA9, GALNT8, ABLIM2, BTN1A1, FBLN7, COLCA1, PRMT8, SLC38A11, RAD51AP1, ATP5ME, DGKQ, EIF5B, COA5, FAAH, ZDHHC16, UNC50, PCSK1, PSMD14,
NUDT14, PARP11, C2orf15, LOC100505851, KRTAP4-1, KLK12, FFAR2, PDE6B, SCN3A, RASAL1, LOC728613, DIP2C-AS1, GOLGA7B, ALOX12P2, DDX11, ACTL10, SFXN1, B3GAT1-DT, TIGAR, PRSS53, ZSCAN10, TFAP2D, DOK6, GFRA3, ITFG2,
MTERF2, GINS2, RHBDD2, CIAO1, NT5C1B, TBC1D17, TCHH, SEC11C, B4GALNT3, FBXL15, ATP6V0B, ABCA11P, CCSER2, DISP1, CDK5RAP1, CALCA, ITPR2, RAB3B, HAUS3, LARGE2, ZNF208, ANO9, TMEM61, PMFBP1, EXOSC1,
SFTPB, ASCL1, DNAJC12, CNMD, IFT140, AGPAT2, CHID1, LIPT1, CAMK2B, PCDHA2, TMEM175, SLCO6A1, PRKAA2, PROM1, INSL6, RNF186, FYB2, G6PC3, FAAH2, OCIAD2, ZMAT4, KCNJ11, LOC100506098, CNNM3, ACSS3,
ZNF511, SFTPD, COA4, SLC35H1, ARMH4, MAGIX, CSTL1, TXNL4A, PKN2, B9D2, RAMP1, UQCC6, KLK11, PLEKHB1, LINC00574, DLL4, TMED4, ADI1, TTC39A, AACS, CRACR2A, ASB8, BTF3L4, LOC729296, CCDC87,
BMP8A, RNF4, SPINK1, TRPM8, RETNLB, FAM178B, ZNF30, GALNTL5, NICOL1, RABGGTB, DNAJC10, WDR24, SMAP1, ATG16L2, SLCO1B1, MPDU1, ANAPC7, FKBP2, AURKC, ANKRD39, BCKDHA, DCAF12L2, OVGP1, STK31, SLC25A45,
DMPK, HTR2C, SST, PPFIA2, SLC7A9, BNIP1, AKAP3, IGSF22, RNF121, LCN10, GALR2, CD99L2, CLPB, SLC36A4, ABCD3, SH3RF3, RNPC3, DPP3, LRPAP1, NSG2, TERT, MRPL48, FOLH1, CPLX1, GOLGA7,
TRPM6, FAXDC2, CHST1, NPTX1, CATSPER3, TMEM117, LRRC10B, CBR3-AS1, CALML3, UGT2B4, RAB17, STUM, CCSER1, ALG14, NARS1, CDH26, SMIM20, NR0B2, CPT2, MPPE1, PIGT, RIMKLA, PCDHA3, UBQLNL, MSMB,
FAM174A, TXNDC9, MIR9-1HG, AVIL, EMC10, JAM3, FAM3B, SCGB2A1, LOC100506272, STX18, LHFPL3, KNCN, TSPAN9, FSIP2, GRP, MRTFB, PCBD1, ETFRF1, ATP6V0A4, LOC100631378, NEURL1, PLCXD2, KIF19, ALG6, ADAMTSL2,
DRP2, BHMT, SLC29A2, SLC8A3, RBFA, CYP2E1, SPSB2, UCP2, KLRC3, DRD1, ALKBH6, SLC4A11, SPX, GABRB2, SLC67A2, MGAT4A, PSMD13, PPP1R14D, ETNPPL, ANXA13, DDIAS, HTT, POU2AF2, USP14, APOOL,
PDK4, IPO8, STPG2, KRT40, SLC6A3, ZP1, CERS4, TMEM126A, PCDHA9, IGF1, ECHDC2, IMPA2, NSF, OR51E2, B3GNT8, KRAS, RNF183, GAK, RELCH, NUP42, B3GAT1, CADM1, CACFD1, DBT, SMCO4,
MYO7A, NOP2, COL21A1, FAM184B, DYDC2, C1orf159, MAJIN, GADD45G, MACC1, ADAMTS20, HEPACAM2, GAD1, MMP26, DHCR7, TCIM, NTHL1, NAXE, CACNA1G, COX7B2, RAP1GAP2, CLEC2L, SLC35B1, SYP, ZNF3, SC5D,
LOC100129361, DEUP1, TXNL1, UQCC2, PPP4R3C, TUSC3, TMEM106C, DYRK1B, GPR6, NSUN5P1, DIPK1B, LRRN4, FOXA3, STK32C, HPCAL4, GABRG2, PAH, FGL1, ACAD10, COASY, NDNF, DNAJB13, TMEM45B, ABCB1, TFCP2L1,
AKR7A3, RIC3, GXYLT1, KGD4, DLL1, KLHL42, LOC643201, CGA, RPL13P5, UBE2D4, CALCB, PROC, LOC100505920, DACH2, PPP1R3F, AGT, RND1, CRISP2, GABRA2, RTCA, ALG8, TSPAN11, IAPP, NT5C3A, DPAGT1,
RPS6KA3, LSAMP-AS1, DLL3, GALE, GOLT1A, FBXO15, POLR2A, RUNDC1, NAIF1, POMT1, CNKSR3, LOC100128840, ZBTB7C, ENPP4, CRACR2B, SLC6A17, SCN7A, DMAC2, TNNC2, CHRDL2, SMC1A, GPN3, KBTBD12, STAG3L4, SNORA25,
PACC1, PAX9, EXOC3, RPAP2, HSBP1, SCIN, CLDN7, RET, CCDC59, HS3ST3B1, BEAN1, NARS2, LRP8, LMBRD1, DLGAP3, ESPN, DEFB126, SAXO5, RCE1, SIMC1, SFTA3, SLC7A4, RLIG1, ERP29, LOC100505797,
NDUFB2, TRMT13, PSTK, COX7A2, C12orf42, FOXJ1, DPM2, NDUFB3, DERA, LOC145837, TMEM125, TOX3, SLC30A7, TMEM62, SPHK2, CLIC6, CYB561D1, MAEA, GTF2B, KCND2, LINC02878, TREM1, FAM163A, ADIPOR2, LOC100129917,
ANAPC4, RNF212, ZBTB49, CCDC181, FUT6, LETM1, VPS50, FGF9, TMEM59, GPR22, DHX15, PIGG, HOOK1, PAAF1, GORASP2, FASTKD1, FCGBP, NKX2-1-AS1, DNAI2, YIPF1, SRPK3, DDC, DPP10, C1orf122, NPC1L1,
MRPS35, DCAF12L1, PLA2G12B, RALGPS1, GRM7, PGM5, EED, CNTN1, DNM1L, LAPTM4B, POC5, GATC, RAPGEF5, PITRM1, SLITRK3, DIRC1, ESRRG, ATP6V0A1, ERGIC2, NEUROD1, SLCO1A2, LFNG, ZBTB7C-AS2, DDX47, USP5,
TMEM213, ERLN, HMGB3, DMAP1, TGFBRAP1, PDZD11, GNGT1, FAM221A, KMT5B, POMGNT1, RFX6, MED27, KCNV1, PLPPR1, PYROXD1, NXPH1, COPS8, VPS54, MFSD2A, CEP192, INTS4, GPS1, SLC38A12, ZNF585A, SEMA4C,
SLC38A1, MBD2, EGFL7, SACK1F, OBSCN, LOC375196, CNTNAP5, ADGRF2P, ANKRD65, CYP7B1, ANKRD23, BRF2, HS3ST2, NAGS, EDRF1, MANSC1, TMEM9, CFAP95, CFAP276, SFTPA2, CFAP184, SLC71A1, PPHLN1, GPBAR1, MFSD11,
TMEM80, TMED9, GPS2, WNT4, TRIM46, SLC25A34, KLK15, ABCC8, FAM167A-AS1, TRIT1, PCDHAC1, VDAC3, CXCL13, MSRB1, CYB5A, GGCT, KCNA6

Low expression (375):
FAM168B, YWHAH, LMNB2, DARS1, CRKL, RNASE7, ADPRM, RBM15B, MVB12A, MZT2A, MAP4, ZFP91, GUCD1, IFT22, MZT2B, OXSR1, HNRNPK, C22orf39, SPMAP1, ARL8B, MICALL1, RAF1, MYH9, SP1, HAPSTR1,
SLC25A1, ARG1, UBP1, PITPNB, TBC1D5, FGD5-AS1, SEC23A, PHOX2A, GNAI2, GNAS, R3HDM1, TPPP2, TTC5, TOX4, QRICH1, EIF2S1, GSK3B, DDR2, KPNA4, ZNF473CR, LRRFIP2, RBSN, FAM209A, GATAD2A, PAK2,
RAB5A, SEMA6C, MORC3, RAB3GAP1, TMEM18, GNA13, STK24, CUL4A, MKRN2, EIF3L, CDCA4, CTXN3, TOP2B, METTL6, ZNF385C, TGDS, CCDC117, TRIP10, TXN2, RBM5, H2BW2, STAM2, TASOR, ASCC2, CDC37L1,
MSL1, ALB, SPECC1L, RASA2, PCID2, EPC2, EIF4ENIF1, MARK4, KRTAP5-9, ARIH2, SCO1, LOC100288637, CCNT2, MRPL40, DGCR11, LOC100505784, CGGBP1, GTF2E1, CAPN7, CTNNB1, LOC100506236, RCOR1, TRIOBP, CAPN3, EXTL1,
FBXO7, PES1, GOLPH3, RFT1, IPO5, ARL6IP6, EIF3D, SETD2, PTPN9, ADAM3A, PRG4, NISCH, MED15, ODAM, H1-2, PRPF40A, STAR, CHAD, BCR, C5orf22, PALS1, KRTAP2-1, ETFB, CCL26, HAND1,
FBXL3, TCP11, ATXN7, HMGXB4, SLC25A31, ATG16L1, C3orf38, CLASP2, RPP14, TNMD, RASGEF1C, TPM4, NCK1, PIEZO2, MEG3, EAF1, RIMOC1, TRAK1, SACS-AS1, SSR3, RAD18, LOC646214, CST8, SLC25A37, OBI1,
ATP4B, MYF5, ZNF217, ISY1, ZDHHC5, UBXN4, LOC400940, RAB8B, H3C2, PDCD6IP, CAPN6, DRD4, OSGEP, VSTM1, WDFY1, GDPD2, FOXI1, THUMPD3, MARCHF11, ARGLU1, SLC9D1, SYT12, CLIP2, XPC, IGF2BP2,
MATN3, PARP2, ZNF804B, TMCO2, MILR1, UBE2L3, PRRT2, WDR70, ASB2, ITCH, RERGL, RWDD2B, SNAP29, COX10, DIAPH3, APEX1, IMP4, DUSP7, TBC1D10A, VGLL4, EFS, LOC100132891, CSNK1E, EFNB1, HCFC1,
TFDP1, CHMP7, TIGD1, GPR174, C14orf119, DAB1, DEPDC5, ZRANB3, MMADHC, NCBP2, ZFP36L2, PISD, UBASH3A, ZNF354A, PLCXD1, BNIP3L, FLNA, NUMB, FTHL17, OXNAD1, FAM76A, TSC22D2, CDK2AP1, PHC3, CDC42EP4,
TADA3, SLMAP, ZNF654, BMP10, WDR91, PLCH2, HIPK3, FOXS1, WDR82, DCLK3, AKT1, DZIP1L, CDC14C, HEXIM2, ERMAP, TLN2, TUBGCP3, MBNL1, KIF13A, MAPK1, PP14571, SSRP1, MAX, RHOJ, GSR,
POLR2F, DIO3OS, HPS4, GNA15, ARGLU1-DT, CEBPA, BAP1, WRN, HORMAD1, ZNF18, LINC00323, ZDHHC3, ERF, MRGBP, APPBP2, SAMD3, AP2M1, DDB2, SLF2, THOC5, MAP3K7, KCNC3, TRAV8-1, CCDC12, INMT,
MYO1H, ZNF830, NF2, DGCR8, MSL2, GIGYF2, ELP3, ANKRD10, GTF2E2, CHD8, AANAT, MAP2K2, HSCB, ALX4, NADK2, SEC22C, RCSD1, ETHE1, LOC100506790, TREML2, CARM1, NR2F2, TNFAIP8, HTR7, LY6E,
PEX12, H2BC10, ZNF106, SHISA5, MTMR14, HAND2-AS1, CDV3, SOX7, ATG7, DVL3, ZNF624, TLE6, MAT2B, RFX2, CAB39, SLC37A2, TYK2, TRIM35, IGDCC3, AMPD1, TRAPPC6B, DNAJC13, RAB7A, PGLYRP2, H2BC6,
GPR31, THOC7, OPA1, ZIC5, PPP2CB, LINC00158, CLDND2, RHOA, MRPS22, CNP, DCP1A, CAD, ANGPTL3, RPL14, ZFP90, USP26, ARPC2, SNRK, SLC25A26, CCDC196, SETD5, IMPDH2, ACIN1, TPT1, HAUS2,
OR2L1P, SEC13, LDHAL6B, NUFIP2, SH2B3, ACTR8, TEX26-AS1, SCARF2, HEATR4, UNC13C, RAB8A, CLN5, SLC39A2, IQGAP1, LGALS1, SESN1, LINC00347, IFT122, RILPL2, MIDN, CHAMP1, BLOC1S6, PEG3, NFATC1, TIMMDC1
